histone demethylase activity
Homo sapiens, miEAA, miRPathDB GO Molecular function mature

microRNAs (1):
- hsa-miR-106b-3p
